# meiosis I

Organism: Danio rerio
Source: ZFIN single-gene phenotypes, by affected structure or process
Aspect: biological process

The first meiotic nuclear division in which homologous chromosomes are paired and segregated from each other, producing two haploid daughter nuclei.

Genes whose perturbation gives this phenotype (2):
- ddx4 (DEAD-box helicase 4): (arrested) ddx4<sa6158/sa6158>; uc1Tg ZDB-PUB-140927-6
- e2f5 (E2F transcription factor 5): (disrupted) e2f5<ouc2021/ouc2021> ZDB-PUB-200403-138; (disrupted) e2f5<ouc2019/ouc2019> ZDB-PUB-200403-138; (disrupted) e2f5<ouc2020/ouc2020> ZDB-PUB-200403-138

Further genes annotated to more specific terms (4):
- imo
- sycp2 (synaptonemal complex protein 2)
- mlh1 (mutL homolog 1, colon cancer, nonpolyposis type 2 (E. coli))
- sycp1 (synaptonemal complex protein 1)

Identifier: GO:0007127
Synonyms: meiosis I nuclear division
Parent terms: is a meiosis I cell cycle process; is a meiotic nuclear division
Child terms with annotated genes: reciprocal meiotic recombination (1); male meiosis I (4); homologous chromosome segregation (1)
